GO term: cap-dependent translation initiation factor activity
Species: Drosophila melanogaster
Database: Gene Ontology annotations
Description: A translation initiation factor activity that enables the recognition and binding to the 7-methylguanosine cap structure at the 5' end of eukaryotic mRNAs, promoting ribosome recruitment and assembly and translation initiation in a cap-dependent manner.
Identifier: GO:0160296
Parent terms: is a translation initiation factor activity
Aspect: molecular function
Evidence codes: IDA direct assay

Genes annotated directly (1):
- eIF4E1 (eukaryotic translation initiation factor 4E1): enables, IDA PMID:25280104
